# loin

Organism: Homo sapiens
Source: Harmonizome dataset TISSUES Text-mining Tissue Protein Expression Evidence Scores
Set type: tissue
Association: protein-tissue associations from automated text-mining of biomedical literature
Measurement: association by text-mining

The part of a human being or quadruped on each side of the spinal column between the hipbone and the false ribs. (BRENDA Tissue and Enzyme Source Ontology, BTO_0001505)

Genes (289):
TTN PRKAG3 ELOVL2 DNAH8 TPM1 KRT77 MB RBM42 IFI30 MYL12A CAST DHX38 RNF103 NEB GH1 NOL4 COQ8B TPM2 MYPN GEN1 MC4R CHCHD3 MYH6 IGF2 TNNT2
TSPAN31 CRP MYL2 ABCF1 UBTF MYOG MYF6 MGAM MYOD1 PHACTR3 MYBPC1 EYS CAPN2 ZFPM1 RBM38 PSIP1 NCBP2 TEX15 PIK3C2A LRP10 IRS4 RAB4B ACAP3 RYR1 EIF2B5
INS CSRP3 REXO2 NDUFB8 MDH2 MDH1 COPB1 PSMC1 PIK3C3 IFI6 NGEF PRKAA2 UCK1 UCKL1 MYH1 RNF34 SIK3 CSRP1 CBLN4 UCK2 TXNDC12 IDH3B PFKM TRIM29 MSTN
ALKBH1 PKLR IDH2 GPX4 ABCC10 EHMT2 GPANK1 INPP5J IGF1 FASN POU1F1 ATP11A ALYREF TNNI1 MYF5 GPX5 PPAN PKM GPX1 PIF1 DIO3 SMUG1 LPL PYGB PYGL
MYLK CSRP2 TMX1 PYGM CAPN3 NUP88 AK1 PER1 CTSS PNMA2 NMS CS OAZ3 MYH3 SLC25A6 TRDN AMPD1 EPRS1 CHRFAM7A SESN2 CAPNS1 ERC1 TEAD4 LAMB1 TNNT3
PTPRM PAGE5 RXRG AMIGO2 F2 CTSH PER2 BMP2 F8 NR1H2 ACSL4 LEP CALM3 CALM2 CALM1 CTSB JMJD6 HDX LRP4 OBSCN TNNT1 HTRA1 MYO10 TMOD1 RPL32
GYS1 HES4 PATE1 IRX6 DUSP4 SCD LDHA FKBP10 CFHR1 SCD5 MXI1 SUCLG1 AKR1B1 RPL22 GAPDH TFAP2C LSM4 LBX1 CEL CARD16 PLXND1 PER3 MYBPC2 DMD HAS1
GPX3 TMOD4 IRX3 LDHB EEF1A1 AKR7A2 TPM3 MYOM2 SNRPA STK10 ALB SRM ACTN2 RHOD PDE7A FABP3 CTSD CHKB CSN1S1 IDH3G FRY GRM8 YWHAZ HERC3 KNL1
GYG1 ESD LSR MT1A IDH3A VKORC1 FFAR2 F3 CD79A CHIA ADSS2 MAP9 SLC2A12 DLK1 MSRA CTCFL S100A1 G6PD LIPC ADCY4 ACE TNNI3 HNRNPU NF1 SETD2
SRMS CD3E ADCY7 C1QTNF5 SEMA6C PABPN1 DLX1 DLX3 FABP4 NME1 RNPEP EIF2S1 SIX4 SMPD1 ADAM2 ZNF77 SOD2 CKMT1A CKMT2 CKMT1B PRDX2 CASP9 CTSL S100B CFL1
CKB HADH EFS CASP3 CASP8 PARP1 CKM DNTT ACO2 IVD TSKU MYBPC3 ADCY5 RHOA ADCY1 ADCY9 ADCY3 AMELY YWHAQ AMELX CALD1 SETD1A UNK NME3 NME4
BAX GSN RBP2 ANXA6 SAT1 ADCY10 AFP ADAM12 CSNK2A1 ADCY8 AMPD3 DYSF SACS ADCY6
